# Loeys-Dietz syndrome 1

Organism: Rattus norvegicus
Source: Alliance of Genome Resources disease annotations
Evidence codes: IEA electronic annotation

A Loeys-Dietz syndrome that has material basis in heterozygous mutation in the TGFBR1 gene on chromosome 9q22.

Associated genes (1):
- Tgfbr1 (transforming growth factor, beta receptor 1): implicated via orthology, IEA based on TGFBR1 (Hsa)

Identifier: DOID:0070235
Synonyms: AAT5; familial thoracic aortic aneurysm 5; familial throacic aortic aneurysm 5; Furlong syndrome; LDS1; Loeys-Dietz syndrome, type 2A
Parent terms: is a Loeys-Dietz syndrome; is a thoracic aortic aneurysm
